GO term: synaptic vesicle maturation
Species: Rattus norvegicus
Database: Gene Ontology annotations
Description: Steps required to form an initiated synaptic vesicle into a fully formed and transmissible synaptic vesicle.
Identifier: GO:0016188
Parent terms: is a vesicle organization; is a developmental maturation
Child terms with annotated genes: synaptic vesicle lumen acidification (20)
Aspect: biological process
Evidence codes: IBA biological aspect of ancestor; ISO sequence orthology; ISS sequence or structural similarity

Genes annotated directly (4):
- Dlg4 (discs large MAGUK scaffold protein 4): acts upstream of or within, ISO | involved in, ISS
- Picalm (phosphatidylinositol binding clathrin assembly protein): involved in, ISS; ISO
- Zdhhc15 (zDHHC palmitoyltransferase 15): acts upstream of or within, ISO | involved in, IBA
- Zdhhc2 (zDHHC palmitoyltransferase 2): involved in, IBA

Genes annotated directly: acts upstream of or within, ISO (4):
Rab3a Snapin Stxbp1 Unc13a

Further genes annotated to more specific terms (20):
Atp6ap1, Atp6v1e1, Atp6v1d, Atp6ap2, Atp6v0e2, Atp6v1g1, Atp6v1f, Slc17a7, Atp6v1g2, Clcn3, Atp6v0d1, Atp6v0a1, Atp6v1c1, Atp6v1g3, Atp6v0a4, Atp6v1h, Atp6v1b1, Atp6v0c, Atp6v1b2, Atp6v1a
